Organism: Macaca mulatta
Source: Gene Ontology annotations
Aspect: biological process
Evidence codes: IEA electronic annotation

Genes annotated directly (2):
- GSTM2 (glutathione S-transferase mu 2): involved in, IEA
- GSTM4 (glutathione S-transferase mu 4): involved in, IEA

GO term: nitrobenzene metabolic process
The chemical reactions and pathways involving nitrobenzene (nitrobenzol), a derivative of benzene with an NO2 group attached to the ring. It is a yellow aromatic liquid used in perfumery and manufactured in large quantities in the preparation of aniline.
Identifier: GO:0018916
Synonyms: nitrobenzene metabolism
Parent terms: is a benzene-containing compound metabolic process
